Organism: Rattus norvegicus
Source: Rat Genome Database disease ontology annotations
Evidence codes: ISO sequence orthology

Genes annotated directly (1):
- Tmem237 (transmembrane protein 237): ISO from OMIM; ISO from ClinVar PMID:16199547

Disease: Joubert syndrome 14
A Joubert syndrome characterized by severe mental retardation, hypoplasia of the cerebellar vermis and molar tooth sign on brain imaging, hypotonia, abnormal breathing pattern in infancy, and dysmorphic facial features that has material basis in homozygous or compound heterozygous mutation in the TMEM237 gene on chromosome 2q33.
Identifier: DOID:0110983
Synonyms: JBTS14
Parent terms: is a Joubert syndrome; is a intellectual disability
